Organism: Homo sapiens
Source: Harmonizome dataset PFOCR Pathway Figure Associations 2024
Set type: pathway
Association: protein-pathway associations extracted from figures in published literature
Measurement: association by literature curation

Genes (7):
- ACVR1 (activin A receptor type 1)
- DNMT1 (DNA methyltransferase 1)
- HDAC1 (histone deacetylase 1)
- INHBB (inhibin subunit beta B)
- KDM6A (lysine demethylase 6A)
- KLF10 (KLF transcription factor 10)
- PTEN (phosphatase and tensin homolog)

Gene set: PMC10308129__F7
Krüppel-like factor 10 (KLF10) as a critical signaling mediator: Versatile functions in physiological and pathophysiological processes (Pathway Figure Optical Character Recognition, )
Study: PMC10308129
Link: https://pfocr.wikipathways.org/figures/PMC10308129__F7.html
